Organism: Mus musculus
Source: miEAA, GO Annotations indirect mature

microRNAs (268):
mmu-miR-542-3p, mmu-miR-717, mmu-miR-3109-3p, mmu-miR-467f, mmu-miR-3064-5p, mmu-miR-1896, mmu-miR-30e-5p, mmu-miR-125a-5p, mmu-miR-466i-5p, mmu-miR-539-5p, mmu-miR-181a-5p, mmu-miR-34b-5p, mmu-miR-222-3p, mmu-miR-10b-5p, mmu-miR-669f-3p, mmu-miR-1971, mmu-miR-3076-5p, mmu-miR-1969, mmu-miR-362-5p, mmu-miR-1843a-5p, mmu-miR-466e-3p, mmu-miR-466c-3p, mmu-miR-466l-5p, mmu-miR-184-3p, mmu-miR-874-3p,
mmu-miR-93-5p, mmu-miR-590-3p, mmu-miR-466a-3p, mmu-miR-27a-3p, mmu-miR-1953, mmu-miR-221-3p, mmu-miR-3058-5p, mmu-miR-1958, mmu-miR-3473a, mmu-miR-879-5p, mmu-miR-136-5p, mmu-miR-291b-3p, mmu-miR-129-1-3p, mmu-miR-297b-3p, mmu-miR-5108, mmu-miR-3473d, mmu-miR-200a-3p, mmu-miR-712-5p, mmu-miR-3473b, mmu-miR-186-5p, mmu-miR-466q, mmu-miR-29c-3p, mmu-miR-3085-3p, mmu-miR-466d-3p, mmu-miR-297c-5p,
mmu-miR-1967, mmu-let-7e-5p, mmu-miR-301a-3p, mmu-miR-883a-5p, mmu-miR-379-5p, mmu-miR-466l-3p, mmu-let-7a-5p, mmu-miR-351-5p, mmu-miR-434-3p, mmu-miR-425-5p, mmu-miR-539-3p, mmu-miR-29a-3p, mmu-miR-207, mmu-miR-292a-5p, mmu-miR-743b-3p, mmu-miR-467g, mmu-miR-466n-3p, mmu-miR-669n, mmu-miR-190a-5p, mmu-miR-3095-5p, mmu-miR-3089-5p, mmu-miR-703, mmu-miR-466a-5p, mmu-miR-124-3p, mmu-miR-320-3p,
mmu-miR-466e-5p, mmu-miR-15a-5p, mmu-miR-344e-3p, mmu-miR-466n-5p, mmu-miR-126a-5p, mmu-miR-3473c, mmu-miR-582-5p, mmu-miR-694, mmu-miR-381-3p, mmu-miR-223-3p, mmu-miR-1941-5p, mmu-miR-3470b, mmu-miR-200b-3p, mmu-miR-150-5p, mmu-miR-3093-5p, mmu-miR-3470a, mmu-miR-762, mmu-miR-148b-3p, mmu-miR-378a-3p, mmu-miR-374b-5p, mmu-miR-665-3p, mmu-miR-362-3p, mmu-miR-544-5p, mmu-miR-1192, mmu-miR-1894-5p,
mmu-miR-1199-5p, mmu-miR-410-3p, mmu-miR-327, mmu-miR-3064-3p, mmu-miR-301b-3p, mmu-miR-1928, mmu-miR-1961, mmu-miR-802-5p, mmu-miR-122-5p, mmu-miR-380-3p, mmu-miR-361-5p, mmu-miR-741-3p, mmu-miR-1b-5p, mmu-miR-9-5p, mmu-miR-1a-3p, mmu-miR-673-5p, mmu-miR-669c-3p, mmu-miR-339-5p, mmu-miR-1187, mmu-miR-181c-5p, mmu-let-7i-5p, mmu-miR-19a-3p, mmu-miR-98-5p, mmu-miR-674-5p, mmu-miR-345-3p,
mmu-miR-10a-5p, mmu-miR-3094-5p, mmu-miR-466p-3p, mmu-miR-1943-5p, mmu-let-7g-5p, mmu-miR-195a-5p, mmu-let-7f-5p, mmu-miR-3110-5p, mmu-miR-488-3p, mmu-miR-489-3p, mmu-miR-185-5p, mmu-miR-20b-5p, mmu-miR-706, mmu-miR-199a-5p, mmu-miR-3966, mmu-miR-758-3p, mmu-miR-3100-3p, mmu-miR-128-3p, mmu-miR-216a-5p, mmu-miR-132-3p, mmu-miR-298-5p, mmu-miR-212-3p, mmu-miR-7b-5p, mmu-miR-466b-3p, mmu-miR-206-3p,
mmu-miR-199a-3p, mmu-miR-129-2-3p, mmu-let-7d-5p, mmu-miR-335-3p, mmu-miR-297a-5p, mmu-miR-5120, mmu-miR-17-5p, mmu-miR-130a-3p, mmu-miR-204-5p, mmu-miR-5098, mmu-miR-27b-3p, mmu-miR-3108-5p, mmu-miR-342-3p, mmu-miR-152-3p, mmu-miR-1968-5p, mmu-miR-343, mmu-miR-329-3p, mmu-miR-133a-3p, mmu-miR-5101, mmu-miR-324-3p, mmu-miR-3102-3p, mmu-miR-669d-5p, mmu-miR-3097-3p, mmu-miR-466f-5p, mmu-miR-211-5p,
mmu-miR-882, mmu-miR-466f-3p, mmu-miR-669m-5p, mmu-miR-26a-5p, mmu-miR-149-5p, mmu-miR-201-5p, mmu-miR-466h-5p, mmu-let-7b-5p, mmu-miR-340-5p, mmu-miR-669m-3p, mmu-miR-5127, mmu-miR-466f, mmu-miR-24-3p, mmu-miR-216b-5p, mmu-miR-875-3p, mmu-miR-129-5p, mmu-miR-686, mmu-miR-181b-5p, mmu-miR-369-3p, mmu-miR-5135, mmu-miR-202-3p, mmu-miR-302c-3p, mmu-miR-290a-5p, mmu-miR-511-5p, mmu-miR-339-3p,
mmu-miR-3971, mmu-miR-124-5p, mmu-miR-3970, mmu-miR-466k, mmu-miR-19b-3p, mmu-miR-3062-5p, mmu-miR-466m-3p, mmu-miR-1892, mmu-miR-466i-3p, mmu-miR-331-3p, mmu-miR-1195, mmu-miR-1198-5p, mmu-miR-804, mmu-miR-199b-3p, mmu-miR-495-3p, mmu-miR-654-3p, mmu-miR-1964-5p, mmu-miR-138-5p, mmu-miR-344d-3p, mmu-miR-297b-5p, mmu-miR-541-5p, mmu-miR-20a-5p, mmu-miR-467b-5p, mmu-miR-466d-5p, mmu-miR-155-5p,
mmu-miR-106a-5p, mmu-miR-328-3p, mmu-miR-191-5p, mmu-miR-153-3p, mmu-miR-672-3p, mmu-miR-181d-5p, mmu-miR-466m-5p, mmu-miR-1193-5p, mmu-miR-142a-5p, mmu-miR-29b-3p, mmu-let-7c-5p, mmu-miR-511-3p, mmu-miR-466j, mmu-miR-3090-3p, mmu-miR-142a-3p, mmu-miR-1306-5p, mmu-miR-188-3p, mmu-miR-1981-5p, mmu-miR-743a-3p, mmu-miR-692, mmu-miR-3065-5p, mmu-miR-721, mmu-miR-16-5p, mmu-miR-377-3p, mmu-miR-346-5p,
mmu-miR-875-5p, mmu-miR-3084-3p, mmu-miR-5125, mmu-miR-130b-3p, mmu-miR-1839-5p, mmu-miR-3969, mmu-miR-135a-5p, mmu-miR-148a-3p, mmu-miR-709, mmu-miR-135b-5p, mmu-miR-183-5p, mmu-miR-3072-3p, mmu-miR-466o-3p, mmu-miR-3087-3p, mmu-miR-1247-5p, mmu-miR-466p-5p, mmu-miR-3965, mmu-miR-106b-5p

microRNA set: early endosome (GO:0005769)
